Organism: Homo sapiens
Source: miEAA, miRTarBase mature

microRNAs (1):
hsa-miR-186-5p

microRNA set: COG8
